# apical part of cell

Organism: Drosophila melanogaster
Source: FlyBase phenotype annotations (phenotypic class, or the anatomical structure affected)

Genes whose perturbation gives this phenotype (4):
- Cdk1 (Cyclin-dependent kinase 1): Cdk1<as2> (larval stage, chemical conditional) PMID:38869055; Cdk1<as2> (embryonic stage) PMID:38869055
- Drp1 (Dynamin related protein 1): Drp1<KG03815> (somatic clone) PMID:38345270
- Papss (PAPS synthetase): Papss<2> (embryonic stage) PMID:40985336
- shg (shotgun): shg<2> (cell autonomous, pupal stage, somatic clone) PMID:11818059; shg<1> (cell autonomous, pupal stage, somatic clone) PMID:11818059
